# HIPK1 (homeodomain interacting protein kinase 1)

Organism: Homo sapiens
Source: KEA3, STRING.bind library
Content: physical partners from STRING

Interacting proteins (15):
HIPK3, TP53, NKX2-5, HIPK4, SUMO3, CNOT8, PUM2, SUMO2, SUMO4, CNOT7, PARK7, HOXD4, GATA4, HAX1, A2M
